Organism: Homo sapiens
Source: MSigDB 2026.2.Hs, GO molecular function

Members (8):
FUT7, POFUT3, POFUT4, FUT6, FUT5, FUT3, FUT4, FUT9

Set: GOMF_ALPHA_1_3_FUCOSYLTRANSFERASE_ACTIVITY
alpha-(1->3)-fucosyltransferase activity
Exact source: GO:0046920
